Organism: Homo sapiens
Source: SynGO expert annotations, shown on human orthologs

Genes annotated directly (2):
- ROR2 (ROR family WNT receptor 2): (Cultured neurons, RNAi / shRNA, Whole-cell patch clamp) PMID 26311509
- WNT5A (Wnt family member 5A): (Intact tissue, Cultured neurons, Antagonist / agonist, Whole-cell patch clamp, Field recordings, Photoconversion assay) PMID 26311509

Synaptic term: regulation of synaptic signaling by nitric oxide
Identifier: GO:0150045
Parent terms: under synaptic signaling by nitric oxide
